protein serine/threonine phosphatase complex
Aspergillus nidulans FGSC A4, Gene Ontology annotations

A complex, normally consisting of a catalytic and a regulatory subunit, which catalyzes the removal of a phosphate group from a serine or threonine residue of a protein.

Identifier: GO:0008287
Parent terms: is a phosphatase complex
Child terms with annotated genes: protein phosphatase type 2A complex (6); protein phosphatase type 1 complex (3); calcineurin complex (2); protein phosphatase 4 complex (3); Nem1-Spo7 phosphatase complex (1)
Aspect: cellular component
Evidence codes: IEA electronic annotation

Genes annotated directly (1):
- sitA (protein sitA): part of, IEA

Further genes annotated to more specific terms (14):
ANIA_00103, ANIA_01545, ANIA_02425, ANIA_03625, ANIA_04045, ANIA_04085, ANIA_07750, ANIA_09467, ANIA_10088, bimG, cnaA, cnaB, rrd1, rrd2
